microRNA set: cytoplasmic translational initiation (GO:0002183)
Species: Homo sapiens
Database: miEAA, GO Annotations indirect mature

microRNAs (80):
hsa-miR-331-3p hsa-miR-106b-5p hsa-miR-26b-5p hsa-let-7f-1-3p hsa-miR-208a-3p hsa-miR-549a-3p hsa-miR-641 hsa-miR-769-3p hsa-miR-4666a-3p hsa-miR-1238-3p hsa-miR-18a-3p hsa-miR-98-3p hsa-miR-493-3p hsa-miR-378a-5p hsa-miR-548ah-5p hsa-miR-20a-5p hsa-miR-92a-3p hsa-miR-3609 hsa-miR-5583-3p hsa-miR-3662 hsa-miR-3671 hsa-miR-19a-3p hsa-miR-543 hsa-miR-3143 hsa-miR-3154
hsa-miR-124-3p hsa-miR-4796-3p hsa-miR-3617-5p hsa-miR-670-3p hsa-miR-4802-5p hsa-let-7b-3p hsa-miR-16-5p hsa-miR-526b-3p hsa-miR-15b-5p hsa-miR-93-5p hsa-miR-4450 hsa-miR-320a-3p hsa-miR-484 hsa-let-7a-3p hsa-miR-744-5p hsa-miR-300 hsa-miR-532-3p hsa-miR-3674 hsa-miR-6771-3p hsa-miR-324-3p hsa-miR-17-5p hsa-miR-590-3p hsa-miR-935 hsa-miR-4700-5p hsa-miR-6851-5p
hsa-miR-193b-3p hsa-miR-519d-3p hsa-miR-4667-5p hsa-miR-19b-3p hsa-miR-499a-5p hsa-miR-23b-3p hsa-miR-218-5p hsa-miR-222-3p hsa-miR-6857-5p hsa-miR-3613-5p hsa-miR-191-5p hsa-let-7e-5p hsa-miR-183-5p hsa-miR-7849-3p hsa-miR-93-3p hsa-miR-381-3p hsa-miR-208b-3p hsa-miR-361-5p hsa-miR-1284 hsa-miR-3689d hsa-miR-106a-5p hsa-miR-302c-5p hsa-miR-421 hsa-let-7b-5p hsa-miR-1303
hsa-miR-155-5p hsa-miR-8089 hsa-miR-21-5p hsa-miR-20b-5p hsa-miR-615-3p
